Organism: Homo sapiens
Source: miEAA, miRTarBase mature

microRNAs (46):
- hsa-let-7c-5p
- hsa-miR-1193
- hsa-miR-1226-3p
- hsa-miR-1247-3p
- hsa-miR-1304-3p
- hsa-miR-1307-3p
- hsa-miR-204-3p
- hsa-miR-215-3p
- hsa-miR-2276-5p
- hsa-miR-2392
- hsa-miR-3157-5p
- hsa-miR-3184-3p
- hsa-miR-3194-3p
- hsa-miR-3613-3p
- hsa-miR-383-3p
- hsa-miR-431-5p
- hsa-miR-4469
- hsa-miR-4638-5p
- hsa-miR-4646-5p
- hsa-miR-4691-3p
- hsa-miR-4747-5p
- hsa-miR-4755-3p
- hsa-miR-4772-3p
- hsa-miR-4786-3p
- hsa-miR-4797-5p
- hsa-miR-5007-5p
- hsa-miR-5196-5p
- hsa-miR-564
- hsa-miR-5691
- hsa-miR-6078
- hsa-miR-642a-5p
- hsa-miR-668-5p
- hsa-miR-671-5p
- hsa-miR-6720-3p
- hsa-miR-6741-3p
- hsa-miR-6773-3p
- hsa-miR-6801-5p
- hsa-miR-6805-3p
- hsa-miR-6812-3p
- hsa-miR-6843-3p
- hsa-miR-6848-3p
- hsa-miR-6890-3p
- hsa-miR-6892-3p
- hsa-miR-744-5p
- hsa-miR-7977
- hsa-miR-924

microRNA set: PSMB2
